Right bundle branch block
Homo sapiens, Enrichr library PheWeb 2019

Set type: genes mapped to variants associated with a trait
Resource: http://pheweb.sph.umich.edu/

Genes (19):
ANKRD60, CD109, CLCN7, CSMD1, DCC, DGKG, FOXF2, FOXG1, MCTP2, MOSMO, PMFBP1, PRKX, RYBP, SHROOM4, SMOC2, SRGAP3, TRABD2B, VCX3A, VGLL2
